lethal congenital contracture syndrome 8
Rattus norvegicus, Alliance of Genome Resources disease annotations

A lethal congenital contracture syndrome characterized by congenital distal joint contractures, reduced fetal movements, and severe motor paralysis leading to death early in the neonatal period that has material basis in homozygous or compound heterozygous mutation in the ADCY6 gene on chromosome 12q13.

Identifier: DOID:0061264
Synonyms: ADCY6-RELATED CONDITION; LCCS8
Parent terms: is a lethal congenital contracture syndrome
Evidence codes: IEA electronic annotation

Associated genes (1):
- Adcy6 (adenylate cyclase 6): implicated via orthology, IEA based on ADCY6 (Hsa)
